# Vesicular stomatitis Indiana virus matrix (M) protein

Organism: Homo sapiens
Source: Enrichr library Virus-Host PPI P-HIPSTer 2020
Set type: human proteins that interact, or are predicted to interact, with a virus or viral protein
Resource: http://phipster.org/

Genes (10):
BAG3, BRCA1, CTNNB1, ELAVL1, GRB2, NUP98, RAE1, SRC, STAT1, STAT3
